positive regulation of t cell chemotaxis
Homo sapiens, Harmonizome dataset GO Biological Process Annotations

Any process that increases the rate, frequency or extent of T cell chemotaxis. T cell chemotaxis is the directed movement of a T cell in response to an external stimulus. (Gene Ontology, GO_0010820)

Link: http://amigo.geneontology.org/amigo/term/GO:0010820
Set type: biological process
Association: gene-biological process associations from curated gene annotations
Measurement: association by literature curation

Genes (10):
- ADAM10 (ADAM metallopeptidase domain 10)
- ADAM17 (ADAM metallopeptidase domain 17)
- CCL5 (C-C motif chemokine ligand 5)
- CCR2 (C-C motif chemokine receptor 2)
- CXCL13 (C-X-C motif chemokine ligand 13)
- S100A7 (S100 calcium binding protein A7)
- TMEM102 (transmembrane protein 102)
- TNFSF14 (TNF superfamily member 14)
- WNT5A (Wnt family member 5A)
- XCL1 (X-C motif chemokine ligand 1)
